Organism: Homo sapiens
Source: Harmonizome dataset TargetScan Predicted Conserved microRNA Targets
Set type: microRNA
Association: target gene-microRNA associations predicted using conserved miRNA seed sequences
Measurement: association by computational motif search

Genes (706):
BACH1 C6orf120 PTER FOXO1 ELK3 GARIN1B C18orf54 FAXC ZRANB2 NEFM PSIP1 RIC1 FOXN2 CMTM3 BRWD1 NCLN ANXA7 STAT6 SMIM13 PEX7 SMAD5 PHLDB2 HOXA10 HCN1 NTNG1
NADK2 BCAT1 TMEM237 TRPC6 LYPLA1 ZNF302 TMED5 CNEP1R1 DEPDC1 CTTNBP2 RBAK EDNRA NR3C2 APLF KCND1 ZNF136 USP13 MB21D2 STK35 FOXN3 SLFN11 MAN1A1 GK5 JAK2 HPS5
PDHX CACNA1D ADO ATG14 C1orf198 TOPORS CAP2 ZNF385B FCHO2 KCNAB3 STRBP SLFN13 ADCYAP1 ARC CCDC170 MOB1B ABCE1 TAF4 CSNK1G2 STAG3L4 HMBOX1 KIF3B ANGPT2 PIGH MFHAS1
APC PCYT1B NUP153 LONRF1 PCMTD2 GULP1 SLC9A9 PPM1E MYEF2 LMBRD2 ATP8A1 VPS37C CHMP4B LATS2 MRPS25 CADM3 TRPC1 VLDLR DHODH CCSAP AEBP2 SHISA7 SNX16 SEC62 PELI2
ARHGAP6 ARHGEF7 TRPM4 ZBTB46 ROCK2 EBF1 ENTPD1 MAPRE2 HMGXB3 LZTS1 CPLX1 INTS2 SCAI GLYCTK ILRUN CEP85L UBOX5 ANP32E SEC22B BAHCC1 TSPAN31 KDM7A SFRP4 SYT3 JAKMIP2
UNC13A PGGT1B SSR2 STAB2 APMAP MAN2A1 RCOR1 PTK2 CNTNAP1 ENTPD4 RASAL2 COL4A3 ITGAV SPHKAP PRUNE2 ANGPTL2 SHISA6 TAB3 ODF2 ATP6V1C2 FZD1 ARHGEF4 ZSWIM4 XPNPEP2 TSEN54
VCAN SLC49A4 ZCCHC14 RAP1GDS1 PDE7A PPP6R3 KCNMA1 ZNF831 PIM2 MTUS1 SLC39A13 EYA1 CHST11 ANO4 PIK3R2 SMARCE1 ANKRD55 DRAM2 PDP1 BTBD10 ZNRF3 RALBP1 ARHGEF6 ARHGAP11A CRAMP1
HMG20A ARHGEF2 NCKIPSD RUMY2 GHR CAMK1G PLAGL1 RAPGEF6 WDR45B GRIA3 PHOSPHO1 NHERF2 PARD3 RNF138 BZW2 GGNBP2 WASHC4 MTSS1 ZCCHC24 KMT5C TCF7L2 FRK MYO1C TMED10 RNF43
AGPS PPP1R12C KLF4 KLHL15 PPP2R5C B4GALT5 KNOP1 EPHA3 TMEM9 MCM8 GATA3 C5orf47 GOLGA2 BMAL1 RGL1 CASZ1 SLC25A32 HYCC2 PTPDC1 ATRNL1 NAMPT COL5A1 FKBP1A HCN2 LANCL1
NUDT4 FUT9 DIP2C PPP1CC CALML4 ALPK1 ZNF292 KDM1B CCNG2 ABAT PRELID2 PLCG1 LATS1 TADA1 ST6GAL2 ZNF322 NUCKS1 TMEM168 ASPH SCML4 CREG1 ADAMTS9 FERMT2 NET1 CHD1
BMPER ARHGAP19 SDCBP MYPOP BNIP2 DYRK1B PRRC2C GNAQ POP1 ZNF250 TMEM97 TSHZ2 NBEA SIRT1 MMP11 CUX2 CD47 INHBA ZKSCAN1 IRS2 ELOVL2 POU2F3 SCUBE3 ROCK1 LCP1
WDR20 ZDHHC6 MSL2 BCL11A C3orf80 KCNQ5 STK38L TBC1D4 PDE8B LDB2 SP3 NRSN1 DAG1 MBNL1 ZNF654 STAMBP RORA ATXN7L1 WSCD2 MOSMO OTUD3 HSPE1-MOB4 LPGAT1 MOB4 TBK1
KAT6B EOMES FOXK1 RAB39B PANK1 MAPK10 NDFIP2 LRP11 GRK5 SGMS1 ESRRA CACNA1E ATP1B1 CHP1 MEF2A PAK5 COG5 PRKD3 ACTR3B TRAPPC8 RNF152 GPR180 TXNIP DCUN1D4 SLC35A1
NF1 TBC1D5 RIPK2 GRAMD4 PIK3CD SNTB2 RAVER2 KDM5B NPC1 SEC14L1 MTURN CDR2L CHMP2B CCSER2 MTMR14 DOLPP1 PDE7B JADE1 CXCL12 CLASP1 SLC44A5 GCNT2 UBE3C DLG2 WAPL
PRPF40A MTMR12 CIC LCORL DPF1 EXTL2 EXOC5 ARFGEF3 RBX1 MAP3K3 IPMK RECK KCNS3 GCLC HIF1AN UTRN ENTPD7 DUSP8 YBX2 ADRA2A JDP2 JOSD1 LRRFIP1 DDX3X MID2
CSMD1 TRPM7 SNX18 MRAS GNG7 ANKRD40 USP31 GALNT13 CCNK NFXL1 TLCD5 TGFBR2 SRSF3 RIMS2 QKI CSNK1G3 AHCYL1 KALRN ATF3 KICS2 PPTC7 KCTD10 TNPO2 GPR3 KPNA3
NAALADL2 RAB33B ANK3 GPR155 ABHD5 SLC16A6 SLC4A8 SSR1 WIPF1 GPC1 PHF20 LMTK2 NAGS ZNF236 CDC40 SUPT6H CPLX2 PTPRD ACOX1 PTPN1 SLC4A7 SORL1 DESI1 DUSP5 STMN4
NAIF1 TSC22D3 ALCAM NDRG4 SUFU EMP1 TFAP2A KCTD1 PHF13 ELOVL6 SP1 EPHA7 NPAT TGFBR1 NEURL1 GABRA5 MTDH LMLN RARB RIMS1 RALGAPB XPO7 AOPEP CAMK2D DIDO1
RASSF8 ZCCHC3 USP42 CUX1 EIF2S1 VAMP2 B4GALNT1 MAPKBP1 ADARB2 BCL2L2 NAB1 C2CD2 SLC6A4 DTNA B3GLCT ORMDL2 FAM81A RRBP1 WAC ZNF217 KLF8 NXT2 SIAH1 PCP4L1 DDX3Y
BMPR1A FMN1 SLITRK6 PHLPP2 RICTOR ZNF772 FBXO45 SPATA2 KLF3 SLC24A2 SIX4 MASP1 SLC30A6 ARFGEF2 BCL9L ATP2B3 RBM23 KCTD12 HIPK3 ERBB4 RAP2A MYOCD MTPN SPTBN4 NSG1
SETBP1 ADAM12 NCMAP PLXNA2 NFAT5 FUT4 UBR1 PTPRF SNRK SPTBN1 ATP2B4 SSH1 SV2B ZNF862 ZNF518A CADM4 KIAA1549 LMX1B ZNF385A FEM1A KLF13 PEDS1 VGLL4 CENPB NCOA1
PIP4K2C SYNCRIP DNAJC16 MAP4 TRAF4 DUSP4 EDEM3 IQSEC2 AREL1 ZBTB44 TEX2 ELK4 SYNGAP1 TMEM26 THRB LRCH2 KLF16 BAG4 POGK CALN1 HDAC4 ZNF704 MYT1L RARA SLC6A8
GGA1 ZDHHC23 ARNT EFNB2 MEGF9 SPPL2B SLC12A6 DNAJC27 ENAH TNPO1 MTMR2 ZNF275 NOS1AP RAB1B SNTA1 OTUD7B ST8SIA3 TET3 DCP1A MCL1 ZFAND5 LRRN1 SLC5A7 SCN2A PRDM16
ZNF362 CCND2 MEF2C MIER2 SYT2 PPP1R9B FAM110B RUNX1 NPTX1 EVI5 UGGT1 TRIM2 PRIMA1 REST FNDC5 GSK3B PATL1 TRMT9B PSKH1 MEAK7 PLEKHM1 RHO NUFIP2 BTBD2 TFDP2
ADAM19 RPS6KB1 RAB3GAP2 SYT1 SMC1A DLGAP2 NEK9 ZBED4 IGF2BP1 ZNF652 PGR PITPNM2 SCRT1 ACVR1B ADCYAP1R1 GPR85 STX6 MAP2K4 ELK1 BMPR2 SLITRK4 CAPN15 RYBP PSD3 MBD2
MED1 KCNN3 ATXN1L KLHL28 TNRC6B SOCS4 BBX UHRF1 MYSM1 MID1 CCNT2 SMAD4 CCDC50 RBFOX2 FRMPD4 HNRNPA3 PTPRT DNM3 GAS7 QSER1 GRIK3 LSM8 PPM1A ADCY1 PRLR
BTRC TLK1 BSN TMEM178B PLCXD3 SLC39A9 SPRY3 ARPIN-AP3S2 AP3S2 FAM219A FRMD4A PPARGC1B HIC2 ATP2B2 DCP2 DIRAS2 ZBTB34 CEP350 HS6ST1 C3orf70 CREB5 SPOCK1 DNAL1 MBD6 RAB40C
CTDSP2 GABRB2 RNF144A SERTAD2 PDE4A FBXL16 PLEKHA2 DTX3L PIK3R3 TBC1D30 HNRNPU CSNK1G1 CPD SKI SCN2B SETD7 AGO1 GSE1 BEND3 MIDEAS ILDR2 ELAPOR2 ULK2 ANKRD52 MSRB3
FAM199X RIMKLA TP53INP2 BACE1 KDM6B CACNG2

Gene set: hsa-miR-135b
Link: http://www.targetscan.org/cgi-bin/targetscan/vert_70/targetscan.cgi?mirg=hsa-miR-135b
